Organism: Mus musculus
Source: miEAA, miRTarBase mature

microRNAs (2):
- mmu-miR-181a-5p
- mmu-miR-7b-5p

microRNA set: Fads1
